Kinase: ZAP70 (zeta chain of T cell receptor associated protein kinase 70)
Organism: Homo sapiens
Source: KEA3, prePPI library
Content: binding partners predicted by PrePPI

Interacting proteins (1097):
DCLK2 C1QA JAK2 IMPDH1 PAWR HDAC2 ATM ZEB2 MTOR ADK PRLR SLA2 EIF2AK3 GIT1 DOK1 CDKN1A LYN GPRC6A RBCK1 HHEX NPY5R TCF21 CD40LG C4BPB ULK1
CD55 IL12B WASF2 PTK2B OXT ITGAL ZEB1 ULK3 BDKRB2 GHSR PML SPRED3 STAT1 CLK3 PATZ1 FOXO3 ITGAM MAP2K2 CDC7 CCNB1 MALT1 BARX1 TBX21 TRIB3 ADORA2A
PLXNB1 S1PR2 RAC2 THRA NLRC3 IL13RA1 C3AR1 HDAC9 GPR183 TRAT1 STK25 VDR IDO1 RASA2 ICOS NFKB2 DAPP1 PIK3CB MAP3K5 FCGR3A SOS1 ARHGEF1 CDK4 HMGB1 GZMA
CAMK1 NPY2R DCLRE1C VAV1 MAPK14 RARA IL27RA OPRM1 NKG7 SLAMF7 SOCS3 NECTIN1 PLCG2 PRF1 CDK2 ESRRA IL2RA BLNK HSP90AA1 SRF F2 UNC13D RAG2 C1S ITCH
PRKCD INPPL1 FCN2 EIF2AK1 CNTFR GAL IRF1 GRB2 IL27 HSPB7 GAB2 IL2 CEBPA TLR4 THEMIS PDX1 L1CAM C2 EIF2S1 YWHAG MAPK7 GDF2 PAK3 MPP1 GNA15
SHD GPR55 NFAM1 STAT3 MAP3K21 IRAK2 RPA1 ERBB3 VCAM1 BCR TIAM1 GRK6 EPHA5 FYN IL1B MAPK15 MAP4K2 SART1 LHX5 PIK3R1 ADA IFNG CUL1 PRKACB SMAD4
NMT2 XRCC4 STK38 NMUR2 SOX4 CDK12 TOP2A ZAP70 HPX MRE11 FCRL3 BMPR1A PLCE1 HOXD3 MUSK CBLB CD40 TOB2 TRADD P2RY12 EPB41L5 ASB3 CX3CR1 OPRD1 ACP1
C8B TNFSF13 MAP3K9 BCL6 ARIH2 TPST1 TUBA1A SPINK5 DRD2 TNFRSF14 CRP PDCD1 FGFR3 GUCY2D TRIM24 CLK4 BCL11B TRAF5 SQSTM1 RAG1 ONECUT1 CASP8 LMCD1 VAV2 MICB
AP2B1 IL6R CBLC NTRK3 NFKBIA TPST2 LHCGR SLC11A1 ADAM17 NUDT4 CFLAR SIT1 IL31RA RORA DVL1 IL12RB1 CD8A BMPR1B FES GLMN ADORA1 NOS3 CCL21 CACNB3 SPN
IL7R CD38 VIPR1 UIMC1 MCTP1 PRKAA1 MASP2 PRKCH LAG3 ZBTB16 PHKG1 ZBTB7A TNFSF14 HSH2D TREML1 PTGER4 ITK RAD50 HRH1 MST1R BCAR1 YWHAE NCR1 MICA LAT2
CADM1 PAK4 MAP3K1 CAPN1 B4GALT1 EPHB6 HDAC7 CD48 BTK VWC2 IL4R EP300 ASCL1 RTN4 RECQL4 SOCS4 IRAK1 CSF1R CD86 ARHGEF6 NPM1 PRKCZ FKBP6 CLEC7A GJA1
SSTR4 CCNE1 RTEL1 HOXA7 KIT CFI INHA CDC20 PIM2 MAP4K1 SLA FGFR2 CSNK1E CCND2 PTPN4 PDPK1 CD44 TTK L3MBTL1 LIMK1 MAP3K3 TNFRSF4 CD47 BCL2L1 TRIM28
ABL2 EPHB4 ERBB4 CD74 FGR SMAD9 JUN NECTIN2 SMAD2 IL6ST PIAS1 NCK1 SH2D6 GIPR LATS1 ZBTB32 CAMK2B IL20 BCAP31 XCR1 TNIK DRD3 CR1 SOCS5 P4HA2
BRAF CREBBP CCNB2 AP2A1 RET CCND1 CRX PTGDR2 TRAF2 CXCL12 SEMA4D HGS PTPRO NACC2 SIRPG CD7 IL2RG MAP3K14 TNK2 AMIGO1 MLH1 SH2D2A MDM2 PTK2 SUZ12
GRK1 KRT1 F2RL3 BAD IL5 ACE HLA-DOA BCL2 MOS CC2D1A NOTCH1 LCP1 BCL9L PLK2 LRRK2 CCK ASPHD2 KIR2DL1 TNK1 PTPN22 CFD ARAF PTPN3 EPHA4 IKZF1
GFI1 GRK5 NCF4 SPI1 AVP TAF1 RCAN1 MED1 F2R NKX2-5 TNFSF13B STK11 PTPRA NOS2 ITGB2 CRHR1 NUB1 MYH9 IRAK3 EPHB1 YWHAZ TLR9 MSH6 SORBS3 H2AX
NTRK1 DGKD FOXJ1 EPHA8 SH2B2 JUNB PAK1 TRIM13 PLD2 SKAP2 TP73 VNN1 TMEM101 RPTOR P2RX7 AKT1 CD79A TBX5 TAOK3 MAST4 IL4 UBE2N RCAN3 CHRNB2 CCR7
RCAN2 JUND PRKCQ MAST3 CDC25B UBASH3A DEF6 RPS6KB1 GPR3 PPARG MYD88 IMPDH2 NLRP12 CLCF1 NCOR2 ADIPOQ ETS1 SH2D1A CHRNA4 P2RX2 IRS1 CD2 NRG1 MS4A1 NFKBID
DDR2 RINL IL20RB AMOT PGF IL25 PHKG2 TREML2 BCL11A CASP3 NCR3 CDH13 CD1D UNC93B1 FGF6 MAP3K13 DBNL GSK3A UCN3 HAVCR2 NDUFB8 SPHK1 SSTR3 PTPRG PIM1
P2RX3 CCL5 NEK2 CDKL5 IL12RB2 CXCL8 CTLA4 DRD4 TLR5 EDN2 GHRH C9 ELF1 HRH3 SHC1 NDRG1 PRKCE THBS4 SMAD3 ST8SIA1 TAB2 PDGFA HDAC6 SH2B3 SIRT1
PTK6 SKAP1 CD226 CDK1 KDM6B RPS6 PPP2CA PTPN11 VEGFB SELE LIF CD276 PIK3C2B TLR7 STK4 DPP4 TNFSF11 SPG21 PLSCR1 RASGRP1 KMT2A IL21R IKBKG LIG4 IFNAR1
PLK1 CFHR5 THY1 MAPK8IP3 CSNK1D MAP3K12 SLC44A2 IL18 SPACA3 ACVR1B TYROBP RELN LDB1 KAT2B EIF2AK2 FCMR RPS6KA1 FLT4 SUMO1 HSPA4 SLAMF6 IGF1R TNFSF4 ITGA4 CDKL1
TEC CD8B NR0B2 STYK1 NPR3 OPRL1 APC SH3PXD2B CAMKK2 EZR SHB EYA3 CRTAM PRKDC LCP2 IL15 NBN GRAP2 EPHB3 OTP C5 PDGFRB GNA13 HIPK1 C7
P2RY4 BLM TRAF1 GRK2 FGFR4 FOXF1 ROR1 RAB27A CD274 RASGRP2 LMTK1 B2M RIN2 KDR CDK3 ITPKB IL10 NCK2 CSNK1G2 EPO TAL1 EFNB1 RIN3 INHBA MSN
INSR GPAM IL23A ACVR2B ACVRL1 RHOH FLT1 SFTPD PRKCA C1QC CDX2 LILRB2 SHH SMAD7 FERMT3 RICTOR BCL10 TUBB MAPKAPK2 PKMYT1 GP6 C1RL ATP7A TUBA4A FGF10
ERN1 BRCA1 CDK6 GSK3B BHLHA15 CDK13 VRK1 RYK ADNP PKDCC MADCAM1 BTLA CSNK2A3 WLS ESR1 CD83 HOXA3 EPB42 AVPR1A RBM19 MASP1 RASA4 CLPTM1 HOXB3 MINK1
TLR2 C6 MBL2 PRKCG TBC1D10C CDK5 SASH3 NHEJ1 MEN1 FGFR1 TICAM1 CTSW DYRK1B CD46 ASPH RELB SHE CSF3 TBX1 CD27 CSNK2A1 LTBP4 JAG2 CDC37 PRP4K
ITSN1 DCSTAMP STK17B CXCL13 CR2 MIA3 ITGB1 HTR2B NF2 SRC WIPF1 RGN PEAR1 IL6 TBK1 GALR2 DLG1 AFAP1L2 DOK2 MUC1 ABI3 DYRK1A NKX2-6 LTA YWHAQ
CARD11 PIK3CD GRIN2B FGF4 PSEN2 CRK SCRIB BMI1 TSHR GRB10 AMHR2 ANAPC11 IKBKB IGF1 PLA2G10 SP1 FKBP1A NKX2-3 CSK ICAM1 TXK SOD1 C4BPA RIPK2 TIE1
MSH2 PKN1 FRS2 FLT3LG P2RX4 RASA3 PLCG1 AP3B1 BLK TYK2 CCL11 HSPD1 AGTR1 STXBP2 STAT4 CD19 ACIN1 SYK PIK3CA TIGIT AURKA MAPK3 NOG EEF2K MAP2K5
MARK4 PRDX2 IFNL1 STAT6 LRRC17 ACVR1 SH2D3C A2M BMPR2 P2RY6 DNMT3B MAP3K10 DCC CD5 EEF1D YWHAH ROS1 VRK2 HCLS1 RASA1 GH1 TGFB1 PCBP2 ACAP1 TUBA1B
MIB2 MERTK TLX1 KITLG MYC FER EPHA3 FCER2 OSM DNASE2 GIT2 RUNX1 CD81 SOCS1 POMK HTR5A CFP INPP5K PLEK EDN1 GHRHR C3 S1PR4 DSCAM PDGFRA
SIGIRR PTH1R IL13 CPLX2 EBI3 PLAAT4 FASLG GRB14 CCM2 NKAP CARD9 CXCR5 HTR6 LY9 RB1 CLK1 MOG PIK3CG NFKB1 MCTP2 ZC3H8 FOXP3 LY6D CRKL MUL1
DNAJA3 TNFRSF11A MIF CAPNS1 ACVR2A SPIB FLT3 AXL WBP2NL ARRB2 IL21 CD28 EXOC4 HRAS ARX SSTR1 MAPK1 ABL1 CBFA2T3 IRF4 ADRB2 XRCC6 CUL3 EPHA10 POLR3B
CD3E TCF3 PTPN14 CD3G TNS1 MAPK8IP2 VAV3 UBE3A TMEM161A VEGFC IKBKE CHEK2 CNR2 HDAC1 VSIG4 TEX14 LAX1 NTN1 FKBP1B MCHR1 ARRB1 CBL TGFBR1 LCK SNCA
NTRK2 IL12A C1R RUNX3 GRAP SOX8 JAK3 PTPRC CAD CCNA2 CHUK RC3H1 DUSP3 GRM1 RIPK1 STAT5A CAV1 EGFR TP53 STAT5B KLHL6 MATK INS KISS1R PAK2
FYB1 PTPN18 AGT CCKBR C8A UTS2R NACC1 TNS3 LMTK2 NOD2 PDCD1LG2 MITF LBP HMGB2 EGF ITGA5 SGSM3 ERRFI1 PDGFD IRS2 CAMK2A CD4 IL7 STMN3 ITGB3
IGBP1 AXIN1 GPR26 PTPRE PRKCB CASR CHD7 EGR1 SP3 SFN GHR SOX2 MAP6D1 TNF CDK9 INSRR APP DOCK2 TRPM7 ARNT2 RAF1 NMUR1 NLK TP63 MAPK8
ZMIZ1 RNF31 YES1 GNAS HDAC4 MTNR1A IFNLR1 PLEKHA1 PTPN21 MID1 KLF6 OPRK1 HOXB7 RELA EPHA2 KLRK1 ADORA2B S100A14 BLOC1S6 PSMD4 VTN UBD CDK10 HIPK2 DDX11
PTPN23 MAP3K7 MAP3K11 GNAI2 C1QB RPL22 MZB1 CD80 SH3BP2 RPS6KA4 PSEN1 VEGFA LMTK3 ENG TGFBR2 CACNB4 PNP EOMES STK3 ALK BLOC1S3 PEBP1 TNFRSF1A SATB1 TFG
TEK MS4A2 RASAL3 WAS GALR1 JMJD6 HLX PRAM1 CD96 PAX1 SLAMF1 BCL3 MET JAK1 IL16 PLA2G4B PRKD2 ILK CD3D PAG1 C8G MESP1 SSTR5 PELI1 LAT
CD37 PPM1A MEX3B SRMS EPHB2 CTNNB1 HPS1 PRKACA INPP5D CAMK4 BMX CCND3 CLU CD79B CX3CL1 ABI2 PDGFB ELF4 WNT10B XRCC5 PTPN6 ERBB2 PPP2R1A TACR1 FN1
IL22 NCF1 FCER1A TAOK2 PKNOX1 GDNF CALR SH2D5 ALMS1 EPHA1 NDFIP1 P2RX5 FGF3 GNB1 CD247 SH2D3A DRD1 PDE9A CFB CRIP3 NCAM1 UHMK1 ICOSLG ABI1 GIMAP5
HCRTR2 TRAF6 CLNK AR GATA2 EPHA7 PLA2G1B CORO1A IL22RA2 MFGE8 CFHR1 HCK LHX1 AGER SBK1 FLNA TLR3 UBE2V1 CIT PRMT7 CD6 ARNT
